D4R agonist-1
Homo sapiens, Probes & Drugs

Targets (24):
- SLC6A2 (solute carrier family 6 member 2): biochemical pActivity 6.2
- DRD3 (dopamine receptor D3): biochemical pActivity 6.09; cellular pActivity 4.96
- HTR1B (5-hydroxytryptamine receptor 1B): biochemical pActivity 5.54
- TMEM97 (transmembrane protein 97): biochemical pActivity 7.14
- HTR1D (5-hydroxytryptamine receptor 1D): biochemical pActivity 5.85
- ADRA1B (adrenoceptor alpha 1B): biochemical pActivity 6.4
- ADRA2B (adrenoceptor alpha 2B): biochemical pActivity 6.45
- HTR2A (5-hydroxytryptamine receptor 2A): biochemical pActivity 7.34
- DRD4 (dopamine receptor D4): biochemical pActivity 8.34; cellular pActivity 7.59
- DRD2 (dopamine receptor D2): biochemical pActivity 5.53; cellular pActivity 5.17
- ADRA2C (adrenoceptor alpha 2C): biochemical pActivity 7.14
- ADRA1D (adrenoceptor alpha 1D): biochemical pActivity 5.37
- SIGMAR1 (sigma receptor chaperone 1): biochemical pActivity 6.6
- HRH1 (histamine receptor H1): biochemical pActivity 6.37
- HTR1A (5-hydroxytryptamine receptor 1A): biochemical pActivity 6.79
- HTR2B (5-hydroxytryptamine receptor 2B): biochemical pActivity 7.08
- HTR1E (5-hydroxytryptamine receptor 1E): biochemical pActivity 5.56
- OPRM1 (opioid receptor mu 1): biochemical pActivity 5.9
- HTR7 (5-hydroxytryptamine receptor 7): biochemical pActivity 6.97
- ADRA2A (adrenoceptor alpha 2A): biochemical pActivity 6.45
- HTR5A (5-hydroxytryptamine receptor 5A): biochemical pActivity 5.64
- ADRA1A (adrenoceptor alpha 1A): biochemical pActivity 6.23
- HTR2C (5-hydroxytryptamine receptor 2C): biochemical pActivity 5.45
- DRD1 (dopamine receptor D1): biochemical pActivity 5.56
